Organism: Homo sapiens
Source: ChEA3 tissue library, other lower GI
Content: genes co-expressed with the factor in samples of this tissue

Co-expressed genes (300):
CENPK, POLE2, U2SURP, PHF6, NUCKS1, GPALPP1, ZNF732, HMGB1, CEP290, ZNF730, CTDSPL2, RFTN2, C18orf54, FANCB, ZGRF1, ZNF682, MSANTD3-TMEFF1, GEN1, SNX6P1, SREK1, ZNF98, EIF4E, FBXO5, CKAP2L, GLRA2,
IFT80, SET, NUF2, TFAM, USP1, ZNF833P, RP11-611L7.2, CENPI, GPR137C, IFT25, RAD51AP1, PRPF40A, RBBP4, DSCC1, KRR1, TCERG1, ADAMTS20, ATAD5, MTBP, RP11-478C6.6, FZD3, EFCAB7, KIF20B, FGFR1OP2, PLK4,
CNOT7, BCLAF1, CIP2A, B3GALNT1, ZNF849P, CEP85L, FRA10AC1, ZNF726, TTK, ZNF257, ZNF300, DEK, CCDC160, BNIP3P27, CEP78, FBXO45, LRRIQ3, ECT2, PNISR, SENP7, KIF14, NAP1L1, PARPBP, RDX, BRIP1,
PSIP1, KIF18A, CENPE, ZNF117, NUP42, FBXL21P, AC008914.1, GLMN, SRSF10, SMC4, ZNF354C, ZFP37, MRE11, RP11-678L1.1, RP11-210N13.1, ANP32E, TRIM59, HAT1, C4orf46, ZNF887P, ICA1L, NAA16, TMEM167B, KNL1, NUDT21,
BNIP3P17, RFX3, G2E3, ZNF729, MYBL1, MIS18BP1, RFC3, FIGNL1, PABPC4L, ZNF92, PCDH19, SIKE1, NHS, ZNF429, SCAF11, TIA1, ZNF37BP, HLTF, HFM1, KIF11, RP11-724O16.1, NAP1L3, ZNF107, CLHC1, SUV39H2,
AC073415.2, CTD-2623N2.3, PPP4R4, ZNF326, ATRX, ZNF680, MMP16, SLC39A10, PMS1, RAB6C, E2F7, PARP11, CDK1, RP11-420K14.3, SEPTIN14, SRSF12, C1GALT1P1, SFPQ, MTND2P40, XPO1, ANKRD26P4, CEP57L1, MTF2, STIL, LIN9,
ZFP30, RCN2, ST6GAL2, ZFP2, MRPL42, HECTD2, DHX36, BUB3, TUT4, CTD-2561J22.2, ZNF367, ZNF43, UBE2FP3, NFYB, MTX3, HNRNPDL, CCDC138, SEPTIN7, CCDC14, RBM25, ZC2HC1A, RP11-386M24.1, ZNF572, SPATA2P1, SYCP2,
PTBP2, RP11-514O12.4, FBXO22, ZNF812P, CTD-2192J16.17, LSAMP, IFNW1, DNAJC10, EPM2AIP1, RANP4, RUMY4, TIMM9P2, ZNF714, RPE, THOC2, MZT1, ZDHHC17, CCAR1, ZFP69B, CCNE2, ZFYVE16, MYEF2, DENR, SUZ12, KLHL28,
SCML2P2, KCNIP4, CCP110, PCDHB12, RBMX, PHIP, ZNF253, ABRAXAS1, DNTTIP2, SLC25A36, P2RY14, EXTL2, RP11-478C6.5, RP11-255H23.2, CASD1, FANCL, PPIL4, MTPN, ZNF624, ZNF595, CNTNAP3P1, CTC-412M14.5, VN1R108P, KRABD5, SRSF11,
ZNF878, HDAC2, ZNF93, RP11-144O23.8, NUP35, FUT9, TRIM60P18, SLC68A2P, RP13-210D15.8, RP11-258C19.4, CBX3P2, ZNF491, CENPH, RP3-408N23.4, TAS2R10, SLC16A9, OSGEPL1, GTPBP10, SOHLH2, MAP9, ZNF727, TAS2R20, KCTD6, TMEM232, SLF1,
ZNF781, AGO3, PM20D2, STAM2, ST8SIA5, ALG6, APPL1, EIF3EP1, RP11-290L1.4, ZBED8, DCD, RP11-746P2.3, CTAGE7P, ZNF85, DEPDC1, NIPSNAP3B, SKA2, TERF1, GPR180, RP11-173M1.5, RP11-458F8.1, STXBP5L, DUS4L, RP11-562I5.2, GPM6B,
EDNRA, SETP12, TRIM33, BNIP3P39, POT1, GOLGA8CP, ALG10B, TRIM13, CHORDC1, EXOSC9, DCAF16, RP11-382A20.3, RUMY2, NXT2, CARF, THOC1, GPRASP3, DBX2, RP11-586E1.1, LRRCC1, VN1R93P, AC007000.10, SMC2, RP11-562I5.1, DLGAP5

Transcription factor: ZNF492 (zinc finger protein 492)
